# EW-7

Organism: Homo sapiens
Source: Harmonizome dataset Sanger Dependency Map Cancer Cell Line Proteomics
Set type: cell line
Association: gene-cell line associations by differential expression of genes across cell lines
Measurement: protein expression by mass spectrometry

Higher abundance (99):
ALDH9A1, LSM14B, PRCP, PPP2R2A, RAPH1, HTATSF1, GALM, ATP11C, PODXL2, SYT1, DNASE2, HPYR1, BAG5, ITM2C, KDSR, PIP4K2C, CALCOCO2, GLG1, FCGRT, UAP1L1, PUF60, CASP7, NHLRC2, TBC1D15, HSPG2,
LMO7, GINS1, PGM2, OSBPL8, TPM3, PDS5A, MAPT, ATF7, PAPSS1, UNC45A, EIF4EBP1, SLX9, CSF3, DNAJC1, DDX23, ARHGEF6, TSPAN13, TMX4, ZC3H6, SAR1A, CSRP1, PGM2L1, CEBPB, ALDH7A1, POU6F2,
HEXIM1, STAU1, RAB21, LOC105375484, HAGH, PLD3, HSPH1, LOC105369345, TFCP2, RANBP6, TSC2, PTGES3, PTMS, LARP4, SLC19A1, ADO, CLPP, USO1, PTP4A1, CDC50A, PRKCB, TGFB1, IPO5, OPLAH, PTP4A2,
SHMT2, DCTN3, SCRIB, UBE2V1, SLAIN2, RAB5B, ANKRD52, NRBF2, SORD, ABHD6, PHAX, CNNM4, SLC34A2, IAH1, TIMP1, UBE2K, KIAA1671, LETM1, ATP6V1C1, CEP131, DNAH8, G3BP2, NAB2, DBI

Lower abundance (98):
TMEM123 PPP1R21 AP3M2 AIRIM ERAL1 SH3BP4 PDZK1 NUP160 EGFR GTPBP8 OCIAD2 L1CAM ERGIC2 LOC100421265 ETFB CBLL1 COL2A1 DNAJC10 RAD9A SLC25A10 ZNF106 TCP11L1 SMG9 MED29 WDR33
MYO19 LOC105375028 TMPRSS4 RHOXF1 SLC39A6 MARCKS MVB12A ZBTB48 SSBP1 CDH2 RPUSD3 SKA3 CCNK SLN STAU2 ABCC6 HIF1AN APOC3 NDUFAF1 PRMT2IP REXO4 SFXN1 NMT2 TXNL4B RSBN1L
ENDOD1 EEIG2 CDNF PEG10 ALG11 FRA10AC1 TRMT5 ADGB MTHFD1L HNRNPA3 GNAI1 NCKAP1L GNAO1 VARS2 ASF1B ANO10 DNAJC11 SYMPK B4GALT1 RNF181 NFXL1 SPECC1 RAB7B ITGA7 RIPK2
MCM10 SUCLG2 ADAM10 FDFT1 C1orf198 TDRKH SDSL LNPEP KRI1 JUP BCKDHB UBAP1 FERMT3 FHOD1 INSM1 OXCT1 SLC16A1 GLRX5 SLC2A1 GINS2 DDX24 ZC3H11B CLIC2

Link: https://cellmodelpassports.sanger.ac.uk/passports/SIDM00201
